MAP2K7 (mitogen-activated protein kinase kinase 7)
Homo sapiens, KEA3, HIPPIE library

Content: binding partners from HIPPIE

Interacting proteins (74):
ALDOA ALK ANTXR1 AP3D1 ARR3 ATF4 BCL10 BFSP1 BRAF BSG C4BPB CASQ1 CDC5L CFLAR CNKSR1 DLK1 DUSP19 DUSP22 ELAVL1 ERC2 EXOC7 FBXO6 GADD45B GSK3B HSCB
HSP90AA1 HSP90AB1 HSPE1 IL13RA2 ILKAP JUN LAMP3 LPXN LRP1 LRRK2 MAD1L1 MAP2K4 MAP2K7 MAP3K1 MAP3K11 MAP3K12 MAP3K13 MAP3K2 MAP3K20 MAP3K3 MAP3K4 MAP3K5 MAP3K7 MAPK1 MAPK14
MAPK8 MAPK8IP1 MAPK8IP2 MAPK8IP3 MAPK9 NRAS PCDHGA5 PIK3R1 PROZ RBP2 RPL30 SMARCA2 SNW1 SPACA1 TIPE1 TPCN2 TRAF6 TRIB1 TRIB3 VRK2 VSIG4 WDR6 XPO1 ZNF398
